GO0005868 cytoplasmic dynein complex
Homo sapiens, miEAA, miRWalk GO mature

microRNAs (22):
hsa-let-7b-5p, hsa-let-7f-5p, hsa-miR-1-3p, hsa-miR-100-5p, hsa-miR-10a-5p, hsa-miR-122-5p, hsa-miR-125a-5p, hsa-miR-1296-5p, hsa-miR-1301-3p, hsa-miR-149-5p, hsa-miR-21-5p, hsa-miR-221-3p, hsa-miR-25-3p, hsa-miR-30a-5p, hsa-miR-326, hsa-miR-335-5p, hsa-miR-361-5p, hsa-miR-455-3p, hsa-miR-615-3p, hsa-miR-92a-3p, hsa-miR-93-5p, hsa-miR-96-5p
